Set: TG(20:4(5Z,8Z,11Z,14Z)/16:1(9Z)/18:3(9Z,12Z,15Z))
Species: Homo sapiens
Database: Harmonizome dataset HMDB Metabolites of Enzymes
Link: http://www.hmdb.ca/metabolites/HMDB54104
Set type: metabolite
Association: protein-metabolite associations by manual literature curation
Measurement: association by literature curation

Genes (34):
- APOA1 (apolipoprotein A1)
- APOA4 (apolipoprotein A4)
- APOA5 (apolipoprotein A5)
- APOB (apolipoprotein B)
- APOC3 (apolipoprotein C3)
- APOE (apolipoprotein E)
- CD36 (CD36 molecule (CD36 blood group))
- CEL (carboxyl ester lipase)
- CES1 (carboxylesterase 1)
- CETP (cholesteryl ester transfer protein)
- CPT1A (carnitine palmitoyltransferase 1A)
- CPT1B (carnitine palmitoyltransferase 1B)
- CPT2 (carnitine palmitoyltransferase 2)
- DGAT1 (diacylglycerol O-acyltransferase 1)
- DGAT2 (diacylglycerol O-acyltransferase 2)
- LIPA (lipase A, lysosomal acid type)
- LIPC (lipase C, hepatic type)
- LIPE (lipase E, hormone sensitive type)
- LIPF (lipase F, gastric type)
- LIPG (lipase G, endothelial type)
- LPL (lipoprotein lipase)
- MGLL (monoglyceride lipase)
- MOGAT1 (monoacylglycerol O-acyltransferase 1)
- MOGAT2 (monoacylglycerol O-acyltransferase 2)
- MOGAT3 (monoacylglycerol O-acyltransferase 3)
- MTTP (microsomal triglyceride transfer protein)
- P4HB (prolyl 4-hydroxylase subunit beta)
- PLB1 (phospholipase B1)
- PNLIP (pancreatic lipase)
- PNLIPRP1 (pancreatic lipase related protein 1)
- PNLIPRP2 (pancreatic lipase related protein 2 (gene/pseudogene))
- PNPLA3 (patatin like domain 3, 1-acylglycerol-3-phosphate O-acyltransferase)
- PNPLA4 (patatin like domain 4, phospholipase and triacylglycerol lipase)
- SLC27A1 (solute carrier family 27 member 1)
